Organism: Mus musculus
Source: miEAA, miRTarBase mature

microRNAs (7):
mmu-miR-223-3p, mmu-miR-297a-5p, mmu-miR-301b-3p, mmu-miR-340-5p, mmu-miR-425-5p, mmu-miR-692, mmu-miR-758-3p

microRNA set: Gpr158
